GO term: neuroligin family protein binding
Species: Rattus norvegicus
Database: Gene Ontology annotations
Description: Binding to a member of the neuroligin protein family, neuronal cell surface proteins that mediate synapse formation.
Identifier: GO:0097109
Parent terms: is a signaling receptor binding
Aspect: molecular function
Evidence codes: IBA biological aspect of ancestor; IEA electronic annotation; IPI physical interaction; ISO sequence orthology; ISS sequence or structural similarity

Genes annotated directly (5):
- Dlg4 (discs large MAGUK scaffold protein 4): enables, IPI with UniProtKB:Q8N0W4 PMID:11368788
- Nrxn1 (neurexin 1): enables, ISS; IBA; ISO
- Nrxn2 (neurexin 2): enables, ISS; IBA; ISO
- Nrxn3 (neurexin 3): enables, IBA
- Sntg2 (syntrophin, gamma 2): enables, IEA; ISO
